microRNA set: NONHSAG042668
Species: Homo sapiens
Database: miEAA, NPInter mature

microRNAs (1):
hsa-miR-133b
